Gene list: yap
Species: Homo sapiens
Database: Harmonizome dataset GeneRIF Biological Term Annotations
Set type: biological term
Association: gene-biological term associations from literature-supported statements describing functions of genes
Measurement: association by literature curation

Genes (64):
- AJUBA (ajuba LIM protein)
- ALCAM (activated leukocyte cell adhesion molecule)
- AMOT (angiomotin)
- AMOTL1 (angiomotin like 1)
- AMOTL2 (angiomotin like 2)
- APBA1 (amyloid beta precursor protein binding family A member 1)
- APBA3 (amyloid beta precursor protein binding family A member 3)
- AREG (amphiregulin)
- BAX (BCL2 associated X, apoptosis regulator)
- BTRC (beta-transducin repeat containing E3 ubiquitin protein ligase)
- CCN1 (cellular communication network factor 1)
- CCN2 (cellular communication network factor 2)
- CDK1 (cyclin dependent kinase 1)
- CREB1 (cAMP responsive element binding protein 1)
- CSNK1D (casein kinase 1 delta)
- CSNK1E (casein kinase 1 epsilon)
- CTNNB1 (catenin beta 1)
- DCAF1 (DDB1 and CUL4 associated factor 1)
- DDN (dendrin)
- ERBB4 (erb-b2 receptor tyrosine kinase 4)
- FBXW7 (F-box and WD repeat domain containing 7)
- FOSL1 (FOS like 1, AP-1 transcription factor subunit)
- FOXP3 (forkhead box P3)
- GABPA (GA binding protein transcription factor subunit alpha)
- GABPB1 (GA binding protein transcription factor subunit beta 1)
- GPC3 (glypican 3)
- HMMR (hyaluronan mediated motility receptor)
- HNRNPU (heterogeneous nuclear ribonucleoprotein U)
- ITCH (itchy E3 ubiquitin protein ligase)
- KRAS (KRas proto-oncogene, GTPase)
- LATS1 (large tumor suppressor kinase 1)
- LATS2 (large tumor suppressor kinase 2)
- MAPK8 (mitogen-activated protein kinase 8)
- MAPK9 (mitogen-activated protein kinase 9)
- MIR375 (microRNA 375)
- MTOR (mechanistic target of rapamycin kinase)
- MYC (MYC proto-oncogene, bHLH transcription factor)
- NEDD4 (NEDD4 E3 ubiquitin protein ligase)
- NF2 (NF2, moesin-ezrin-radixin like (MERLIN) tumor suppressor)
- PKP2 (plakophilin 2)
- PML (PML nuclear body scaffold)
- PPP1R13B (protein phosphatase 1 regulatory subunit 13B)
- PTPN14 (protein tyrosine phosphatase non-receptor type 14)
- RASSF1 (Ras association domain family member 1)
- SFN (stratifin)
- SMAD7 (SMAD family member 7)
- STK11 (serine/threonine kinase 11)
- STK3 (serine/threonine kinase 3)
- TAFAZZIN (tafazzin, phospholipid-lysophospholipid transacylase)
- TCF3 (transcription factor 3)
- TEAD1 (TEA domain transcription factor 1)
- TEAD3 (TEA domain transcription factor 3)
- TEAD4 (TEA domain transcription factor 4)
- TJP2 (tight junction protein 2)
- TP53 (tumor protein p53)
- TP63 (tumor protein p63)
- TP73 (tumor protein p73)
- WBP2 (WW domain binding protein 2)
- WWOX (WW domain containing oxidoreductase)
- WWTR1 (WW domain containing transcription regulator 1)
- YAP1 (Yes1 associated transcriptional regulator)
- YES1 (YES proto-oncogene 1, Src family tyrosine kinase)
- YWHAQ (tyrosine 3-monooxygenase/tryptophan 5-monooxygenase activation protein theta)
- YY1AP1 (YY1 associated protein 1)
